# neuronal dense core vesicle

Organism: Drosophila melanogaster
Source: FlyBase phenotype annotations (phenotypic class, or the anatomical structure affected)

Genes whose perturbation gives this phenotype (1):
- TBPH (TAR DNA-binding protein-43 homolog): TBPH<Δ23> (third instar larval stage) PMID:28625517
